Transcription factor: ZNF654 (zinc finger protein 654)
Species: Homo sapiens
Database: TransmiR v3, ChIP-seq

Level 1: binding at a predicted promoter (95):
hsa-mir-10522, hsa-mir-10a, hsa-mir-11399, hsa-mir-1181, hsa-mir-12114, hsa-mir-12136, hsa-mir-1225, hsa-mir-1233-2, hsa-mir-1258, hsa-mir-1268a, hsa-mir-1289-1, hsa-mir-181c, hsa-mir-181d, hsa-mir-193b, hsa-mir-197, hsa-mir-22, hsa-mir-3137, hsa-mir-3158-2, hsa-mir-3179-1, hsa-mir-3179-2, hsa-mir-3179-3, hsa-mir-3179-4, hsa-mir-3180-5, hsa-mir-3185, hsa-mir-3200,
hsa-mir-320b-2, hsa-mir-330, hsa-mir-3529, hsa-mir-3615, hsa-mir-365a, hsa-mir-3666, hsa-mir-3679, hsa-mir-3686, hsa-mir-371b, hsa-mir-3925, hsa-mir-4450, hsa-mir-4473, hsa-mir-4474, hsa-mir-4481, hsa-mir-4492, hsa-mir-449a, hsa-mir-449b, hsa-mir-449c, hsa-mir-4517, hsa-mir-4530, hsa-mir-4640, hsa-mir-4663, hsa-mir-4672, hsa-mir-4706, hsa-mir-4739,
hsa-mir-4748, hsa-mir-4756, hsa-mir-4771-2, hsa-mir-4796, hsa-mir-548aa-2, hsa-mir-548ac, hsa-mir-548ah, hsa-mir-548ai, hsa-mir-548ay, hsa-mir-548b, hsa-mir-548u, hsa-mir-548v, hsa-mir-5571, hsa-mir-568, hsa-mir-5689, hsa-mir-605, hsa-mir-6080, hsa-mir-611, hsa-mir-615, hsa-mir-638, hsa-mir-6511b-1, hsa-mir-6730, hsa-mir-6775, hsa-mir-6784, hsa-mir-6787,
hsa-mir-6793, hsa-mir-6826, hsa-mir-6828, hsa-mir-6845, hsa-mir-6851, hsa-mir-6861, hsa-mir-6862-2, hsa-mir-6872, hsa-mir-6881, hsa-mir-6887, hsa-mir-7109, hsa-mir-7153, hsa-mir-759, hsa-mir-760, hsa-mir-7977, hsa-mir-8067, hsa-mir-8070, hsa-mir-9-2, hsa-mir-9-3, hsa-mir-942

Level 2: binding at a promoter supported by high-throughput data (5):
- hsa-mir-6769a
- hsa-mir-8077
- hsa-mir-3126
- hsa-mir-1180
- hsa-mir-4287
